Organism: Canis lupus familiaris
Source: Gene Ontology annotations
Aspect: cellular component
Evidence codes: IBA biological aspect of ancestor; IEA electronic annotation; ISS sequence or structural similarity

Genes annotated directly (6):
- GRIN1 (glutamate ionotropic receptor NMDA type subunit 1): located in, ISS; IEA
- PALM (paralemmin): is active in, IBA
- PNOC (prepronociceptin): is active in, IBA; IEA
- PDE2A (phosphodiesterase 2A): is active in, IBA
- NIPSNAP1 (nipsnap homolog 1): is active in, IEA
- GABRG3 (gamma-aminobutyric acid type A receptor subunit gamma3): is active in, IEA

Genes annotated directly: located in, IEA (23):
- CHRNA9 (cholinergic receptor nicotinic alpha 9 subunit)
- CHRNA10 (cholinergic receptor nicotinic alpha 10 subunit)
- RIMS4
- LRRC4C (leucine rich repeat containing 4C)
- CHRNA4 (cholinergic receptor nicotinic alpha 4 subunit)
- DLG1 (discs large MAGUK scaffold protein 1)
- SORCS3 (sortilin related VPS10 domain containing receptor 3)
- ADGRL1 (adhesion G protein-coupled receptor L1)
- CHRNB3 (cholinergic receptor nicotinic beta 3 subunit)
- LRRC4 (leucine rich repeat containing 4)
- CHRNB4 (cholinergic receptor nicotinic beta 4 subunit)
- ITGB1 (integrin subunit beta 1)
- GRIN2A (glutamate ionotropic receptor NMDA type subunit 2A)
- CHRNA2 (cholinergic receptor nicotinic alpha 2 subunit)
- CHRNA5 (cholinergic receptor nicotinic alpha 5 subunit)
- CHRNA6 (cholinergic receptor nicotinic alpha 6 subunit)
- DLG4 (discs large MAGUK scaffold protein 4)
- LRRC4B (leucine rich repeat containing 4B)
- AKAP9 (A-kinase anchoring protein 9)
- ADGRL2 (adhesion G protein-coupled receptor L2)
- PRKCG (protein kinase C gamma)
- ITGA3 (integrin subunit alpha 3)
- CHRNA3 (cholinergic receptor nicotinic alpha 3 subunit)

Genes annotated directly: is active in, IBA | located in, IEA (4):
ADAM10, SYDE1, SYDE2, TMEM240

Further genes annotated to more specific terms (264):
A0A8I3NFJ8, A0A8I3P9Q7, ABHD17A, ABHD17B, ABHD17C, ABHD6, ACP4, ADAM22, ADAM23, ADCY8, ADGRB3, ADGRL3, ANK2, ANK3, ANO2, ASIC1, ATAD1, ATP2B1, ATP2B2, ATP6AP2, C1QA, C1QB, C1QC, CACNA1A, CACNA1C,
CACNA1D, CACNA2D3, CACNG2, CACNG3, CACNG4, CACNG5, CACNG7, CACNG8, CADM1, CADM3, CADPS2, CBLN1, CDH2, CHRM1, CHRM2, CHRM3, CHRM4, CHRM5, CHRNA1, CHRNA7, CHRNB1, CHRNB2, CHRND, CHRNE, CHRNG,
CLCN2, CLMP, CLSTN2, CLSTN3, CLTC, CNTN2, CNTN6, CNTNAP4, CPLX3, CRHR1, CRKL, CSMD2, CSPG5, CTNNA2, CTNNB1, DAG1, DAGLA, DBNL, DCC, DGKB, DLG2, DLG3, DMD, DNAJA3, DRD1,
DRD2, EFNB1, EFNB3, ELFN1, ELFN2, EPHA4, EPHB2, ERBB3, ERBB4, ERBIN, FAIM2, FGF22, FLRT2, FLRT3, FMR1, FZD3, GABBR1, GABBR2, GABRA1, GABRA2, GABRA3, GABRA4, GABRA5, GABRA6, GABRB1,
GABRB2, GABRB3, GABRD, GABRE, GABRG1, GABRG2, GABRQ, GABRR2, GAD2, GLRA1, GLRA2, GLRA3, GLRA4, GLRB, GPER1, GPHN, GPR151, GPR158, GPR179, GRIA1, GRIA2, GRIA3, GRIA4, GRID1, GRID2,
GRID2IP, GRIK1, GRIK2, GRIK3, GRIK4, GRIK5, GRIN2B, GRIN2C, GRIN2D, GRIN3A, GRIN3B, GRIPAP1, GRM1, GRM2, GRM5, GRM7, GSG1L, HCN1, HTR1B, HTR3A, HTR3B, HTR3C, HTR3E, ICAM5, IGSF21,
IGSF9B, IL31RA, IQSEC2, IQSEC3, ITGB3, KCNA2, KCNB1, KCNC1, KCNC2, KCNC3, KCNC4, KCND1, KCND2, KCND3, KCNJ3, KCNJ9, KCNMA1, KCTD12, KCTD16, KCTD21, KCTD8, LHFPL4, LIN7A, LIN7B, LIN7C,
LINGO3, LOC478649, LOC479600, LOC483087, LOC488101, LPAR2, LRFN1, LRFN2, LRFN3, LRFN4, LRFN5, LRRC1, LRRC7, LRRTM1, LRRTM2, LRRTM3, LRRTM4, MPP4, MUSK, NAPEPLD, NECTIN3, NETO1, NETO2, NLGN1, NLGN2,
NOTCH1, NRP2, NRXN1, NRXN2, NRXN3, NSG1, NSG2, NTNG2, OTOF, P2RX1, PCDH8, PI4K2A, PICALM, PICK1, PLPPR4, PTPRO, PTPRS, QTRT1, RAPSN, RGS7BP, RIMS1, RIMS2, RIMS3, RPH3A, SCRIB,
SEMA4B, SEMA4C, SHANK1, SHANK2, SHANK3, SHISA6, SHISA7, SHISA8, SHISA9, SLC12A5, SLC4A8, SLC5A7, SLC6A2, SLC6A6, SLITRK1, SLITRK3, SNAP91, SORCS2, SRGAP2, STX11, STX19, STX1B, STX2, SYAP1, SYNDIG1,
SYNE1, SYT7, TAMALIN, TAX1BP3, TENM2, TMUB1, TRAPPC4, TRPV1, UNC13A, UNC13B, UNC13C, UTRN, VWC2, ZNRF2

GO term: synaptic membrane
A specialized area of membrane on either the presynaptic or the postsynaptic side of a synapse, the junction between a nerve fiber of one neuron and another neuron or muscle fiber or glial cell.
Identifier: GO:0097060
Parent terms: is a plasma membrane region; part of synapse
Child terms with annotated genes: dendritic spine membrane (11); presynaptic membrane (94); postsynaptic membrane (226); presynaptic active zone membrane (22); presynaptic endocytic zone membrane (3); extrinsic component of synaptic membrane (9); postsynaptic specialization membrane (97)
